Organism: Homo sapiens
Source: GenCC gene-disease validity submissions

Genes (1):
- OTUD6B (OTU deubiquitinase 6B): strong (autosomal recessive, Labcorp Genetics (formerly Invitae)) PMID:28343629; strong (autosomal recessive, PanelApp Australia) PMID:28343629 PMID:31147255; strong (autosomal recessive, G2P) PMID:28343629; supportive (autosomal recessive, Orphanet) PMID:28343629

Disease: intellectual developmental disorder with dysmorphic facies, seizures, and distal limb anomalies
Identifier: MONDO:0044319
